Organism: Homo sapiens
Source: Harmonizome dataset CTD Gene-Chemical Interactions
Set type: chemical
Association: gene-chemical associations by manual literature curation
Measurement: association by literature curation

Genes (7):
PDGFB, MPO, F2, SELP, F2RL3, CRP, F2R

Set: bivalirudin
Link: http://ctdbase.org/detail.go?type=chem&acc=C074619
